DNA unwinding involved in DNA replication
Homo sapiens, miEAA, miRPathDB GO Biological process mature

microRNAs (8):
- hsa-miR-92a-1-5p
- hsa-miR-193b-3p
- hsa-miR-1301-5p
- hsa-miR-103a-3p
- hsa-miR-107
- hsa-miR-34a-5p
- hsa-miR-6502-5p
- hsa-miR-1-3p
